Organism: Homo sapiens
Source: Gene Ontology annotations
Aspect: biological process
Evidence codes: IEA electronic annotation; IEP expression pattern; IMP mutant phenotype; NAS non-traceable author statement

Genes annotated directly (11):
- BLOC1S1 (biogenesis of lysosomal organelles complex 1 subunit 1): involved in, NAS PMID:31314175
- BORCS5 (BLOC-1 related complex subunit 5): involved in, NAS PMID:31314175
- BORCS6 (BLOC-1 related complex subunit 6): involved in, NAS PMID:31314175
- RAB5A (RAB5A, member RAS oncogene family): involved in, IMP (occurs in early endosome) PMID:17562788
- SNAPIN (SNAP associated protein): involved in, NAS PMID:31314175
- KXD1 (KxDL motif containing 1): involved in, NAS PMID:31314175
- CHMP3 (charged multivesicular body protein 3): involved in, IEA
- BLOC1S2 (biogenesis of lysosomal organelles complex 1 subunit 2): involved in, NAS PMID:31314175
- ALS2 (alsin Rho guanine nucleotide exchange factor ALS2): involved in, IEP PMID:15247254
- BORCS8 (BLOC-1 related complex subunit 8): involved in, NAS PMID:31314175
- BORCS7 (BLOC-1 related complex subunit 7): involved in, NAS PMID:31314175

Complexes and other annotated entities (1):
- BORC complex: involved in, NAS PMID:31314175

GO term: regulation of endosome size
Any process that modulates the volume of an endosome, a membrane-bounded organelle that carries materials newly ingested by endocytosis.
Identifier: GO:0051036
Parent terms: is a regulation of vesicle size
